Compound: TACROLIMUS
Species: Homo sapiens
Database: Probes & Drugs

Targets (29):
- ABCB11 (ATP binding cassette subfamily B member 11): biochemical pActivity 4.96; cellular pActivity 5.14
- ABCG2 (ATP binding cassette subfamily G member 2 (JR blood group)): cellular pActivity 5.48
- ABCC2 (ATP binding cassette subfamily C member 2): cellular pActivity 4.39
- NR1I2 (nuclear receptor subfamily 1 group I member 2): biochemical pActivity 5.3
- HTR2A (5-hydroxytryptamine receptor 2A): cellular pActivity 4.75
- SLC6A3 (solute carrier family 6 member 3): biochemical pActivity 4.71
- FKBP4 (FKBP prolyl isomerase 4): biochemical pActivity 7.24
- ADRB3 (adrenoceptor beta 3): biochemical pActivity 4.91
- FKBP1A (FKBP prolyl isomerase 1A): inhibitor; biochemical pActivity 9.4; cellular pActivity 9.63; drug target
- ADRA2A (adrenoceptor alpha 2A): cellular pActivity 5.14
- CYP3A5 (cytochrome P450 family 3 subfamily A member 5): biochemical pActivity 6.17
- SLCO1B1 (solute carrier organic anion transporter family member 1B1): cellular pActivity 5.43
- MTOR (mechanistic target of rapamycin kinase): biochemical pActivity 8.76
- HTR2B (5-hydroxytryptamine receptor 2B): cellular pActivity 4.67
- TRPM8 (transient receptor potential cation channel subfamily M member 8): agonist; biochemical pActivity 4.85
- PPP3CA (protein phosphatase 3 catalytic subunit alpha): inhibitor; biochemical pActivity 7.76
- CYP3A7 (cytochrome P450 family 3 subfamily A member 7): biochemical pActivity 6.17
- SF3B3 (splicing factor 3b subunit 3): cellular pActivity 7.91
- CYP3A4 (cytochrome P450 family 3 subfamily A member 4): biochemical pActivity 6.17
- RORC (RAR related orphan receptor C): biochemical pActivity 4.95
- FKBP5 (FKBP prolyl isomerase 5): biochemical pActivity 7.1
- FTL (ferritin light chain): biochemical pActivity 4.65
- ADORA3 (adenosine A3 receptor): biochemical pActivity 4.77
- TBXA2R (thromboxane A2 receptor): biochemical pActivity 4.81; cellular pActivity 5.0
- CYP3A43 (cytochrome P450 family 3 subfamily A member 43): biochemical pActivity 6.17
- FKBP1B (FKBP prolyl isomerase 1B): biochemical pActivity 9.12
- MLNR (motilin receptor): biochemical pActivity 5.03
- SCN5A (sodium voltage-gated channel alpha subunit 5): cellular pActivity 4.35
- SLC29A1 (solute carrier family 29 member 1 (Augustine blood group)): biochemical pActivity 5.13
